peptide chain release factor N(5)-glutamine methyltransferase activity
Rattus norvegicus, Gene Ontology annotations

Catalysis of the reaction: L-glutaminyl-[peptide chain release factor] + S-adenosyl-L-methionine = N(5)-methyl-L-glutaminyl-[peptide chain release factor] + S-adenosyl-L-homocysteine + H+.

Identifier: GO:0102559
Parent terms: is a protein-glutamine N-methyltransferase activity
Aspect: molecular function
Evidence codes: IEA electronic annotation; ISO sequence orthology

Genes annotated directly (1):
- Hemk1 (HemK methyltransferase 1, mitochondrial release factors N(5)-glutamine): enables, IEA; ISO
